Organism: Mus musculus
Source: MSigDB 2026.2.Mm, GO molecular function

Members (59):
Grin1, Slc1a5, Grik4, Gria3, Grin2d, Slc25a11, Grik3, Slc1a6, Slc38a6, Slc7a11, Slc26a7, Slc1a3, Gria4, Slc16a1, Gria1, Grid2, Slc26a9, Ucp2, Abcc2, Slc25a32, Slc25a22, Slc13a5, Grin2b, Slc22a7, Slc26a6,
Slc1a7, Slc17a6, Grin2c, Slc22a6, Slc46a1, Slc26a5, Grik1, Slc17a8, Gria2, Slc26a2, Slc17a7, Slc13a2, Slc1a4, Slc1a2, Slc1a1, Slc26a8, Slc25a18, Grin2a, Slc26a4, Grin3a, Grid1, Slc25a1, Grik5, Slc25a13, Slc26a10,
Grik2, Slc25a12, Slc19a1, Slc25a10, Slc26a3, Slc13a3, Slc26a1, Slc25a21, Grin3b

Gene list: GOMF_DICARBOXYLIC_ACID_TRANSMEMBRANE_TRANSPORTER_ACTIVITY
dicarboxylic acid transmembrane transporter activity
Exact source: GO:0005310
